GO term: protein serine kinase activity
Species: Xenopus laevis
Database: Gene Ontology annotations
Description: Catalysis of the reactions: ATP + protein serine = ADP + protein serine phosphate.
Identifier: GO:0106310
Synonyms: protein-serine kinase activity
Parent terms: is a protein kinase activity
Aspect: molecular function
Evidence codes: IEA electronic annotation

Genes annotated directly: enables, IEA (73):
- akt1.S (AKT serine/threonine kinase 1 S homeolog)
- akt2.L (v-akt murine thymoma viral oncogene homolog 2 L homeolog)
- akt2.S (v-akt murine thymoma viral oncogene homolog 2 S homeolog)
- atr.L (ATR serine/threonine kinase L homeolog)
- aurka.L (aurora kinase A L homeolog)
- aurka.S (aurora kinase A S homeolog)
- aurkb.L (aurora kinase B L homeolog)
- aurkb.S (aurora kinase B S homeolog)
- camk2d.S (calcium/calmodulin dependent protein kinase (CaM kinase) II delta S homeolog)
- cdk1.L (cyclin-dependent kinase 1 L homeolog)
- cdk1.S (cyclin-dependent kinase 1 S homeolog)
- cdk14.L (cyclin-dependent kinase 14 L homeolog)
- cdk2.S (cyclin-dependent kinase 2 S homeolog)
- cdk4.S (cyclin-dependent kinase 4 S homeolog)
- cdk5.L (cyclin-dependent kinase 5 L homeolog)
- cdk7.L (cyclin-dependent kinase 7 L homeolog)
- cdk8.S (cyclin-dependent kinase 8 S homeolog)
- cdk9.L (cyclin-dependent kinase 9 L homeolog)
- cdk9.S (cyclin-dependent kinase 9 S homeolog)
- chek1.S (checkpoint kinase 1 S homeolog)
- csnk1a1.L (casein kinase 1 alpha 1 L homeolog)
- csnk1d.S (casein kinase 1 delta S homeolog)
- csnk1g1.S (casein kinase 1 gamma 1 S homeolog)
- csnk2a1.S (casein kinase 2, alpha 1 polypeptide S homeolog)
- dstyk.S (dual serine/threonine and tyrosine protein kinase S homeolog)
- dyrk1a.S (dual specificity tyrosine-(Y)-phosphorylation regulated kinase 1A S homeolog)
- hunk.L (hormonally up-regulated Neu-associated kinase L homeolog)
- hunk.S (hormonally up-regulated Neu-associated kinase S homeolog)
- limk1.L (LIM domain kinase 1 L homeolog)
- map2k1.L (mitogen-activated protein kinase kinase 1 L homeolog)
- map2k4.L (mitogen-activated protein kinase kinase 4 L homeolog)
- map3k10.L (mitogen-activated protein kinase kinase kinase 10 L homeolog)
- map3k13.L (mitogen-activated protein kinase kinase kinase 13 L homeolog)
- map3k13.S (mitogen-activated protein kinase kinase kinase 13 S homeolog)
- map4k5.S (mitogen-activated protein kinase kinase kinase kinase 5 S homeolog)
- mapk10.L (mitogen-activated protein kinase 10 L homeolog)
- mapk14.S (mitogen-activated protein kinase 14 S homeolog)
- mapk15.L (mitogen-activated protein kinase 15 L homeolog)
- mapk8.L (mitogen-activated protein kinase 8 L homeolog)
- mast3.L (microtubule associated serine/threonine kinase 3 L homeolog)
- mastl.L (microtubule associated serine/threonine kinase like L homeolog)
- melk.L (maternal embryonic leucine zipper kinase L homeolog)
- mknk1.S (MAP kinase interacting serine/threonine kinase 1 S homeolog)
- mknk2.L (MAPK interacting serine/threonine kinase 2 L homeolog)
- mos.L (MOS proto-oncogene, serine/threonine kinase L homeolog)
- nek9.L (NIMA-related kinase 9 L homeolog)
- nlk.2.S (nemo-like kinase, gene 2 S homeolog)
- pak3.L (p21 protein (Cdc42/Rac)-activated kinase 3 L homeolog)
- pdik1l.L (PDLIM1 interacting kinase 1 like L homeolog)
- pdik1l.S (PDLIM1 interacting kinase 1 like S homeolog)
- pim1.L (Pim-1 proto-oncogene, serine/threonine kinase L homeolog)
- pim1.S (Pim-1 proto-oncogene, serine/threonine kinase S homeolog)
- pim3.L (Pim-3 proto-oncogene, serine/threonine kinase L homeolog)
- pim3.S (Pim-3 proto-oncogene, serine/threonine kinase S homeolog)
- pkmyt1.S (protein kinase, membrane associated tyrosine/threonine 1 S homeolog)
- plk1.S (polo like kinase 1 S homeolog)
- plk4.L (polo like kinase 4 L homeolog)
- prkdc.L (protein kinase, DNA-activated, catalytic subunit L homeolog)
- raf1.S (Raf-1 proto-oncogene, serine/threonine kinase S homeolog)
- rps6ka1.L (ribosomal protein S6 kinase A1 L homeolog)
- rps6ka6.S (ribosomal protein S6 kinase A6 S homeolog)
- sgk1.L (serum/glucocorticoid regulated kinase 1 L homeolog)
- sgk1.S (serum/glucocorticoid regulated kinase 1 S homeolog)
- stk10.S (serine/threonine kinase 10 S homeolog)
- stk11.L (serine/threonine kinase 11 L homeolog)
- stk3.S (serine/threonine kinase 3 S homeolog)
- stk4.S (serine/threonine kinase 4 S homeolog)
- taok1.L (TAO kinase 1 L homeolog)
- taok1.S (TAO kinase 1 S homeolog)
- taok2.L (TAO kinase 2 L homeolog)
- taok3.L (TAO kinase 3 L homeolog)
- tbk1.L (TANK binding kinase 1 L homeolog)
- ulk3.L (unc-51 like kinase 3 L homeolog)
